Cleft Palate with Ankyloglossia
Rattus norvegicus, Rat Genome Database disease ontology annotations

Identifier: DOID:9000786
Parent terms: is a X-linked monogenic disease; is a tongue disease; is a cleft palate
Evidence codes: ISO sequence orthology

Genes annotated directly (1):
- Tbx22 (T-box transcription factor 22): ISO from ClinVar PMID:11559848
